# autosomal recessive congenital nystagmus 8

Organism: Danio rerio
Source: Alliance of Genome Resources disease annotations
Evidence codes: IEA electronic annotation

An autosomal recessive congenital nystagmus characterized by the presence of bilateral horizontal nystagmus in the absence of other neurologic signs or symptoms and that has material basis in homozygous mutation in the ROBO1 gene on chromosome 3p12.3.

Associated genes (1):
- robo1 (roundabout, axon guidance receptor, homolog 1 (Drosophila)): implicated via orthology, IEA based on ROBO1 (Hsa)

Identifier: DOID:0061178
Synonyms: congenital nystagmus 8; congenital nystagmus 8, autosomal recessive; NYS8
Parent terms: is a autosomal recessive congenital nystagmus
